Organism: Homo sapiens
Source: DrugCentral

Targets (6):
- CHRM1 (cholinergic receptor muscarinic 1): pKi 5.776; gpcr
- CHRM3 (cholinergic receptor muscarinic 3): pKi 5.866; gpcr
- CHRM4 (cholinergic receptor muscarinic 4): pKi 5.779; gpcr
- CHRM5 (cholinergic receptor muscarinic 5): pKi 5.248; gpcr
- HRH1 (histamine receptor H1): pKi 5.932; gpcr
- NR3C1 (nuclear receptor subfamily 3 group C member 1): agonist; mechanism of action; pKi 8.428; nuclear hormone receptor

Compound: betamethasone phosphate
